Organism: Homo sapiens
Source: ChEA3 tissue library, brain
Content: genes co-expressed with the factor in samples of this tissue

Co-expressed genes (300):
KRTAP13-2, XKR3, RP11-432M8.12, OR51A3P, OR5S1P, SNRPEP10, CTD-3187F8.12, GPR78, AL672296.1, CSF2RB, ELOA2, NKAIN1P1, REXO1L6P, ELOA3BP, ESM1, IL33R, RP11-841C19.1, FABP4, GIMAP6, BMX, SLC25A20P1, HOXA10-HOXA9, CD93, OR5BA1P, FCGR2A,
GIMAP3P, RP11-639E23.1, FGF16, U2SURP, RABGGTB, TAF1D, GAPDHP52, MSANTD4, AP000435.3, RUFY3, MBL2, PA2G4P1, TNFSF18, ECSCR, CCNL1, CRYZL1, ROBO4, GIMAP4, ARL6IP1P3, MON2, NEK7, TRIM33, EMCN, CCRL2, BCL6B,
RP11-330C7.3, CDH5, PECAM1, CHCHD2P7, CPA3, SRGN, NKX2-1, ANKRD13C, RP11-934B9.3, PLEK, MYCT1, ANKRD26P1, CTD-2015B23.2, PHACTR1, MMP1, ARHGDIB, NKG7, ADGRF5, HHIP, LYZ, MPO, CLEC14A, RP11-624D20.1, CARD11, RNF103,
ITGAV, MMRN1, HCLS1, PTPRB, IL6ST, RETN, ICAM2, RNASE6, TNFSF4, HNRNPRP2, CD53, TDRD1, WDR74, CAVIN2, CXCL8, UBE2CP1, KDR, NLRC4, CYBB, PLEKHA1, NTM, GASK1B, ADAMTS18, CHSY3, OR7E62P,
HIPK3, TEK, IQCF3, TLR1, VWF, GBP2, TIE1, SCARB2, KCNA3, PRR29, TRIM6-TRIM34, DIPK2B, RP11-81M19.1, S1PR3, RP11-1018J11.1, TXNDC5, MBNL2, ITGAM, IRF8, NECAP1P2, CSF1R, WDFY4, HES7, PRTN3, MNDA,
MMP10, RP11-206L10.17, GJA1, RP11-314N13.10, PARVG, LAPTM5, EDN1, EIF4A2, OPTN, EIF5P2, PLSCR4, WDR31, SGK1, DNAJC3, ACVRL1, DENND4A, SH3TC1, NPIPB11, HACL2, CDC42SE2, PRKAR1A, CARD16, TBC1D23, GIMAP8, CALCRL,
MCTP1, ABI3, TARS2P1, TRPV2, PJA2, AQP4, ITGB3, RP1-168P16.3, DDAH1, TYR, APBB1IP, NRSN1, ZDBF2, DLX2, TLR4, GLUD1, PLCG2, CDC50A, LYST, FAM199X, CLIP4, CD69, ARHGEF12, ARHGAP5, ARL6IP1P2,
ERG, LYVE1, APLN, CSRNP1, KRT18P20, IMP4, DNAJA2, IL18, HHEX, RECQL5, DCT, FAM169A, CD86, MMRN2, SECISBP2L, BMP6, NUDT4, IL2RA, DOCK4, NMNAT1P2, RP3-341D10.1, CASP12, RLIM, ATP8B4, FBXW11,
ATP8A1, PDS5B, MBNL1, ENPP4, SERINC1, PTPN11, DOCK2, PLN, TRH, PICALM, S100A9, TACC1, ADD3, MAN2A1, NR3C2, GABRG1, CREBRF, MAP3K5, PMP2, NTN4, DHDDS, DLX5, UTRN, OGFRL1, CGNL1,
TMED7, MUC3A, KCTD12, GRAP, FZD4, CD4, DOCK9, PLD1, NALCN, SPTBN1, SLC8A1, FCGR3A, UHMK1, RP11-140L24.4, KCNAB1, CANX, RGS5, BTBD1, GAPDHP38, ATP13A4, FLT1, SERPINB2, MGAT4A, CDK17, CTSZ,
WDFY3, SASH1, HRNR, MAPK1, MAN1A1, AMTN, APLP2, REEP3, PAK6, KLHL24, CMAHP, MARCHF6, RAPGEF5, CNTN1, VPS13C, DOCK10, FLI1, BLTP1, ABCC13, TMEM144, PPM1A, CASP4, ATP7B, SLC17A9, RGS1,
AKAP11, ARAP2, PTGS2, RANBP3L, SPOCK3, RABGAP1L, NOD2, MAN1A2, PCDH9, TYROBP, CPEB2, FOSL2, NR1D2, CD1D, CRIM1, SORL1, PEBP1P3, CLASP2, SLC1A2, ACVR1C, CLCN3, THBS1, GATM, CYLD, GUCY1A2

Transcription factor: TFEC (transcription factor EC)
